Organism: Homo sapiens
Source: Enrichr library DisGeNET
Set type: genes associated with a disease
Resource: https://www.disgenet.org

Genes (58):
- AGBL3 (AGBL carboxypeptidase 3)
- AHI1-DT (AHI1 divergent transcript)
- ARHGAP10 (Rho GTPase activating protein 10)
- ATP8A1 (ATPase phospholipid transporting 8A1)
- BCAS3 (BCAS3 microtubule associated cell migration factor)
- BCO2 (beta-carotene oxygenase 2)
- BLK (BLK proto-oncogene, Src family tyrosine kinase)
- CAMKMT (calmodulin-lysine N-methyltransferase)
- CNTN5 (contactin 5)
- CNTRL (centriolin)
- COL1A2 (collagen type I alpha 2 chain)
- COL28A1 (collagen type XXVIII alpha 1 chain)
- COL4A4 (collagen type IV alpha 4 chain)
- DAB1 (DAB adaptor protein 1)
- DAGLA (diacylglycerol lipase alpha)
- DAPK1 (death associated protein kinase 1)
- DCHS2 (dachsous cadherin-related 2)
- DIP2C (DIP2 acetate--CoA ligase C (putative))
- DNAAF10 (dynein axonemal assembly factor 10)
- DNAH3 (dynein axonemal heavy chain 3)
- DYNC1I1 (dynein cytoplasmic 1 intermediate chain 1)
- FKBP6 (FKBP prolyl isomerase family member 6 (inactive))
- GFRA3 (GDNF family receptor alpha 3)
- GRIN2B (glutamate ionotropic receptor NMDA type subunit 2B)
- IRAK4 (interleukin 1 receptor associated kinase 4)
- KCND3 (potassium voltage-gated channel subfamily D member 3)
- LINC00381 (long intergenic non-protein coding RNA 381)
- LINC00486 (long independently transcribed non-coding RNA 486)
- LINC02006 (long independently transcribed non-coding RNA 2006)
- LPP (LIM domain containing preferred translocation partner in lipoma)
- LTBP1 (latent transforming growth factor beta binding protein 1)
- MAMLD1 (mastermind like domain containing 1)
- MECOM (MDS1 and EVI1 complex locus)
- MEX3C (mex-3 RNA binding family member C)
- MIR3667HG (MIR3667 host gene)
- MNAT1 (MNAT1 component of CDK activating kinase)
- MTHFD2L (methylenetetrahydrofolate dehydrogenase (NADP+ dependent) 2 like)
- NDUFB6 (NADH:ubiquinone oxidoreductase subunit B6)
- PDE4D (phosphodiesterase 4D)
- PHEX (phosphate regulating endopeptidase X-linked)
- PRR16 (proline rich 16)
- PTCHD1 (patched domain containing 1)
- RAB14 (RAB14, member RAS oncogene family)
- RAB6B (RAB6B, member RAS oncogene family)
- RFT1 (RFT1 glycolipid translocator homolog)
- SGK1 (serum/glucocorticoid regulated kinase 1)
- SLC15A1 (solute carrier family 15 member 1)
- SLC19A4P (solute carrier family 19 member 4, pseudogene)
- SLC4A5 (solute carrier family 4 member 5)
- SLC6A20 (solute carrier family 6 member 20)
- STIMATE-MUSTN1 (STIMATE-MUSTN1 readthrough)
- TENM1 (teneurin transmembrane protein 1)
- TENM2 (teneurin transmembrane protein 2)
- TIMELESS (timeless circadian regulator)
- TZMP1 (transition zone microprotein 1)
- UBE2D2 (ubiquitin conjugating enzyme E2 D2)
- XKR4 (XK related 4)
- ZNF827 (zinc finger protein 827)

Set: Cytokine Measurement
